Relations of Homo sapiens CNOT9 in curated interaction databases, through Pathway Commons

CNOT9 interacts with AATK (IntAct/BioGRID) [PMID 35384245]; ACBD3 (BioGRID) [PMID 29395067]; AGO1 (BioGRID) [PMID 29395067]; AGO2 (BioGRID) [PMID 29395067]; AGO3 (BioGRID) [PMID 29395067]; AKT1 (BioGRID) [PMID 20878056]; ALG13 (BioGRID) [PMID 29395067]; ALMS1 (BioGRID) [PMID 29395067]; ANKHD1 (BioGRID) [PMID 29395067]; ANKRD17 (BioGRID) [PMID 29395067]; ANXA2R (IntAct/BioGRID) [PMID 30833792]; APC (BioGRID) [PMID 29395067]; ATG16L1 (BioGRID) [PMID 30196744]; ATP6V1B2 (BioGRID) [PMID 26344197]; ATXN2 (BioGRID) [PMID 29395067]; AURKA (BioGRID) [PMID 26186194, 32989298]; BIRC6 (BioGRID) [PMID 29395067]; BTRC (BioGRID) [PMID 25900982]; CAPRIN1 (BioGRID) [PMID 29395067]; CAPZA1 (BioGRID) [PMID 33961781]; CAPZA2 (IntAct/BioGRID) [PMID 26186194, 28514442, 33961781]; CAPZB (BioGRID) [PMID 33961781, 35271311]; CCDC138 (BioGRID) [PMID 29395067]; CCNF (BioGRID) [PMID 36114006]; CCP110 (BioGRID) [PMID 29395067].
CNOT9 interacts with CDK9 (BioGRID) [PMID 17643375]; CEP131 (BioGRID) [PMID 29395067]; CEP152 (IntAct/BioGRID) [PMID 26638075, 29395067]; CEP192 (BioGRID) [PMID 29395067]; CEP350 (BioGRID) [PMID 29395067]; CEP72 (BioGRID) [PMID 29395067]; CEP85 (BioGRID) [PMID 29395067]; CEP97 (BioGRID) [PMID 29395067]; CFTR (IntAct) [PMID 36012204]; CNOT1 (IntAct/DIP/BioGRID) [PMID 11805826, 21984185, 22939629, 24768540, 26344197, 26496610 and 2 more]; CNOT10 (DIP/BioGRID) [PMID 11805826, 21984185, 29395067, 33961781]; CNOT11 (IntAct/BioGRID) [PMID 27173435, 28514442, 29395067, 33961781]; CNOT2 (IntAct/DIP/BioGRID) [PMID 11805826, 21984185, 26496610, 27173435, 29395067]; CNOT3 (DIP/BioGRID) [PMID 21984185, 22939629, 26344197, 29395067, 33961781]; CNOT4 (BioGRID) [PMID 29395067, 30692204]; CNOT6 (IntAct/DIP/BioGRID) [PMID 11805826, 17452450, 29395067]; CNOT6L (IntAct/DIP/BioGRID) [PMID 17452450, 21984185, 29395067, 33961781]; CNOT7 (IntAct/DIP/BioGRID) [PMID 11805826, 21984185, 26186194, 26344197, 28514442, 29395067 and 1 more]; CNOT8 (DIP/BioGRID) [PMID 11805826, 29395067]; CNTROB (IntAct/BioGRID) [PMID 26638075, 29395067]; CPEB1 (IntAct/BioGRID) [PMID 35140242]; CPEB4 (BioGRID) [PMID 29395067]; CSPP1 (BioGRID) [PMID 29395067]; CT55 (BioGRID) [PMID 26186194]; CTBP2 (BioGRID) [PMID 30585266].
CNOT9 interacts with DAZL (BioGRID) [PMID 29395067]; DDX20 (BioGRID) [PMID 29395067]; DDX6 (BioGRID) [PMID 29395067]; DIAPH3 (BioGRID) [PMID 29395067]; DIS3L (BioGRID) [PMID 29395067]; DVL3 (BioGRID) [PMID 29395067]; DYRK1A (BioGRID) [PMID 30773093]; E2F1 (BIND) [PMID 12808131]; EFTUD2 (BioGRID) [PMID 28515276]; EGFR (BioGRID) [PMID 20878056]; EIF4E2 (BioGRID) [PMID 29395067]; EIF4ENIF1 (BioGRID) [PMID 29395067]; ELAVL1 (BioGRID) [PMID 19322201]; ENG (IntAct/BioGRID) [PMID 31540324]; ENTR1 (BioGRID) [PMID 29395067]; ESR1 (IntAct/BioGRID) [PMID 31527615]; ESR2 (BioGRID) [PMID 29509190]; ETV4 (IntAct/BioGRID) [PMID 35140242]; ETV6 (IntAct/BioGRID) [PMID 35140242]; FAM120C (BioGRID) [PMID 29395067]; FAM193A (BioGRID) [PMID 29395067]; FANCD2OS (BioGRID) [PMID 33961781]; FHL2 (BioGRID) [PMID 29395067, 33961781]; FPR1 (BioGRID) [PMID 33961781]; FUBP3 (BioGRID) [PMID 29395067].
CNOT9 interacts with GADD45A (IntAct/BioGRID) [PMID 32296183]; GADD45B (IntAct/BioGRID) [PMID 28514442, 32296183, 33961781]; GADD45G (IntAct/BioGRID) [PMID 32296183]; GARRE1 (BioGRID) [PMID 29395067]; GIGYF1 (BioGRID) [PMID 20878056, 29395067]; GIGYF2 (BioGRID) [PMID 20878056, 29395067]; GLI2 (IntAct/BioGRID) [PMID 35140242]; GPBP1L1 (IntAct/BioGRID) [PMID 28514442, 29395067]; GRB10 (BioGRID) [PMID 20878056]; HAUS1 (BioGRID) [PMID 29395067]; HAUS2 (BioGRID) [PMID 29395067]; HAUS3 (BioGRID) [PMID 29395067]; HAUS4 (BioGRID) [PMID 29395067]; HAUS6 (BioGRID) [PMID 29395067]; HAUS7 (BioGRID) [PMID 29395067]; HECA (BioGRID) [PMID 29395067]; HELZ (BioGRID) [PMID 29395067]; HNF4A (BIND) [PMID 14988562]; HNRNPH1 (BioGRID) [PMID 17643375]; HSCB (IntAct/BioGRID) [PMID 28380382]; IZUMO1 (IntAct/BioGRID) [PMID 28514442, 33961781]; JMJD1C (BioGRID) [PMID 29395067]; KCNK3 (IntAct) [PMID 36012204]; KIAA0232 (BioGRID) [PMID 29395067]; KIAA0753 (BioGRID) [PMID 29395067].
CNOT9 interacts with KIAA1671 (BioGRID) [PMID 29395067]; LDHB (BioGRID) [PMID 29395067]; LSM14A (BioGRID) [PMID 29395067]; LZTS2 (BioGRID) [PMID 29395067]; MACO1 (BioGRID) [PMID 29395067]; MAGEA9 (BioGRID) [PMID 33961781]; MAGEA9B (BioGRID) [PMID 33961781]; MAGED1 (BioGRID) [PMID 29395067]; MAP3K3 (IntAct) [PMID 14743216]; MAP4K4 (BioGRID) [PMID 32640226]; MAPT (IntAct) [PMID 26269332]; MARF1 (BioGRID) [PMID 29395067]; MAX (BIND) [PMID 12808131]; MEPCE (BioGRID) [PMID 17643375]; MESD (IntAct/BioGRID) [PMID 32296183]; MEX3B (BioGRID) [PMID 29395067]; MGA (BioGRID) [PMID 29395067]; MINK1 (IntAct/BioGRID) [PMID 32640226, 32707033, 33961781]; MKRN2 (BioGRID) [PMID 29395067]; MMP7 (IntAct/BioGRID) [PMID 26186194, 28514442, 33961781]; MPHOSPH9 (BioGRID) [PMID 29395067]; MYB (HPRD) [PMID 15209511]; MYBL2 (BioGRID) [PMID 29395067]; MYC (BIND/BioGRID) [PMID 12808131, 35013218]; N4BP2 (BioGRID) [PMID 29395067].
CNOT9 interacts with NANOS2 (IntAct/BioGRID) [PMID 28514442, 33961781]; NBR1 (BioGRID) [PMID 29395067]; NEK1 (BioGRID) [PMID 29395067]; NINL (IntAct/BioGRID) [PMID 26638075]; NRBF2 (BioGRID) [PMID 29395067]; NTRK1 (BioGRID) [PMID 25921289]; NUDCD3 (BioGRID) [PMID 22939629]; OBI1 (BioGRID) [PMID 29395067, 34887419]; OFD1 (BioGRID) [PMID 29395067]; OTUD4 (BioGRID) [PMID 29395067]; PABPC1 (BioGRID) [PMID 29395067]; PABPN1L (BioGRID) [PMID 33961781]; PAIP1 (BioGRID) [PMID 29395067]; PAIP2 (BioGRID) [PMID 29395067]; PAN2 (DIP/BioGRID) [PMID 21984185, 29395067]; PAN3 (BioGRID) [PMID 29395067]; PASK (BioGRID) [PMID 29395067]; PATJ (IntAct) [PMID 28514442]; PATL1 (BioGRID) [PMID 29395067]; PCDHA3 (IntAct/BioGRID) [PMID 28514442, 33961781]; PCF11 (BioGRID) [PMID 29395067]; PCGF6 (BioGRID) [PMID 29395067]; PCM1 (BioGRID) [PMID 29395067]; PEX5 (BioGRID) [PMID 29395067]; PIK3C2A (BioGRID) [PMID 29395067].
CNOT9 interacts with PJA2 (BioGRID) [PMID 29395067]; PLEKHA4 (BioGRID) [PMID 31091453]; PLEKHG1 (BioGRID) [PMID 29395067]; PPP2R5C (BioGRID) [PMID 26344197]; PRKCI (BioGRID) [PMID 29395067]; PRKN (BioGRID) [PMID 35256949]; PRRC2A (BioGRID) [PMID 29395067]; PRRC2B (BioGRID) [PMID 29395067]; PRRC2C (BioGRID) [PMID 29395067]; PSD3 (BioGRID) [PMID 29395067]; PSMD1 (BioGRID) [PMID 29395067]; PSMD13 (BioGRID) [PMID 29395067]; PSMD7 (BioGRID) [PMID 29395067]; PUM1 (BioGRID) [PMID 29395067]; PUM2 (BioGRID) [PMID 29395067]; R3HDM2 (BioGRID) [PMID 29395067]; RAD18 (BioGRID) [PMID 29395067]; RAVER1 (BioGRID) [PMID 29395067]; RBM18 (BioGRID) [PMID 33961781]; RBM20 (BioGRID) [PMID 29395067]; RBMS1 (BioGRID) [PMID 29395067]; RC3H1 (BioGRID) [PMID 23663784, 26170170, 29395067, 30209976, 32460013]; RC3H2 (BioGRID) [PMID 23663784, 29395067, 30209976]; RET (BioGRID) [PMID 29395067]; RIBC1 (IntAct/BioGRID) [PMID 28514442, 33961781].
CNOT9 interacts with RNF157 (BioGRID) [PMID 28655764]; RNF20 (BioGRID) [PMID 29395067]; RNF214 (BioGRID) [PMID 29395067]; RPRD2 (BioGRID) [PMID 29395067]; RUVBL2 (BioGRID) [PMID 17643375]; SALL1 (BioGRID) [PMID 29395067]; SAMD4B (BioGRID) [PMID 29395067]; SASS6 (BioGRID) [PMID 29395067]; SCAF8 (BioGRID) [PMID 29395067]; SCGN (BioGRID) [PMID 33961781]; SEC13 (BioGRID) [PMID 29395067]; SEC16A (BioGRID) [PMID 29395067]; SEC23IP (BioGRID) [PMID 29395067]; SMAP2 (BioGRID) [PMID 29395067]; SMG5 (BioGRID) [PMID 29395067]; SMG7 (BioGRID) [PMID 29395067]; SQSTM1 (BioGRID) [PMID 29395067]; SSX2IP (BioGRID) [PMID 29395067]; ST7 (BioGRID) [PMID 29395067]; STRN3 (BioGRID) [PMID 29395067]; STRN4 (BioGRID) [PMID 29395067]; TAF1 (BIND) [PMID 12808131]; TANK (IntAct/BioGRID) [PMID 30561431]; TBC1D2B (BioGRID) [PMID 29395067]; TBK1 (BioGRID) [PMID 29395067].
CNOT9 interacts with TDRD3 (BioGRID) [PMID 29395067]; TEX13A (IntAct/BioGRID) [PMID 28514442, 33961781]; THRSP (BioGRID) [PMID 33961781]; TIA1 (IntAct) [PMID 20412057]; TMEM131 (BioGRID) [PMID 29395067, 33961781]; TMEM131L (BioGRID) [PMID 29395067]; TNKS1BP1 (IntAct/BioGRID) [PMID 29395067, 33787085]; TNRC6A (IntAct/BioGRID) [PMID 24768540, 28683311, 28813667, 29395067]; TNRC6B (BioGRID) [PMID 29395067]; TNRC6C (IntAct/DIP/BioGRID) [PMID 21984185, 29395067]; TOB1 (IntAct/BioGRID) [PMID 18377426, 28514442, 33961781]; TRIM14 (BioGRID) [PMID 29053956]; TRIM67 (BioGRID) [PMID 36215168]; TRIM74 (BioGRID) [PMID 33961781]; TTC13 (BioGRID) [PMID 29395067]; TTC17 (BioGRID) [PMID 29395067]; TTK (BioGRID) [PMID 29395067]; TXNL1 (BioGRID) [PMID 29395067]; UBAP2 (BioGRID) [PMID 29395067]; UBAP2L (BioGRID) [PMID 29395067]; UHMK1 (IntAct/BioGRID) [PMID 32707033]; UNK (BioGRID) [PMID 29395067]; UPF1 (BioGRID) [PMID 29395067]; VASN (IntAct/BioGRID) [PMID 28514442]; VCP (BioGRID) [PMID 23383273].
CNOT9 interacts with WNK1 (BioGRID) [PMID 31320642]; WRAP73 (IntAct/BioGRID) [PMID 26186194, 28514442]; XPO1 (BioGRID) [PMID 26673895]; YTHDF1 (BioGRID) [PMID 29395067]; YTHDF2 (BioGRID) [PMID 29395067]; YTHDF3 (BioGRID) [PMID 29395067]; ZC3H7A (BioGRID) [PMID 29395067, 30995489]; ZFP36 (BioGRID) [PMID 29395067]; ZNF318 (BioGRID) [PMID 29395067]; ZNF598 (BioGRID) [PMID 29395067]; ZRANB1 (BioGRID) [PMID 35944360].
CNOT9 is affected by divalent metal cation (IntAct) [PMID 14681455, 19558367, 24121232, 31320642, 33138308]; magnesium(2+) (IntAct) [PMID 14681455, 19558367, 24121232, 31320642, 33138308].
CNOT9 is in a complex with CNOT1 (IntAct/CORUM) [PMID 14681455, 19558367, 23232451, 24121232, 31320642, 33138308]; CNOT10 (IntAct/CORUM) [PMID 14681455, 19558367, 23232451, 24121232, 31320642, 33138308]; CNOT11 (IntAct/CORUM) [PMID 14681455, 19558367, 23232451, 24121232, 31320642, 33138308]; CNOT2 (IntAct/CORUM) [PMID 14681455, 19558367, 23232451, 24121232, 31320642, 33138308]; CNOT3 (IntAct/CORUM) [PMID 14681455, 19558367, 23232451, 24121232, 31320642, 33138308]; CNOT4 (IntAct) [PMID 14681455, 19558367, 24121232, 31320642, 33138308]; CNOT6 (IntAct/CORUM) [PMID 14681455, 19558367, 23232451, 24121232, 31320642, 33138308]; CNOT6L (IntAct/CORUM) [PMID 14681455, 19558367, 23232451, 24121232, 31320642, 33138308]; CNOT7 (IntAct/CORUM) [PMID 14681455, 19558367, 23232451, 24121232, 31320642, 33138308]; CNOT8 (IntAct/CORUM) [PMID 14681455, 19558367, 24121232, 31320642, 33138308]; TNKS1BP1 (IntAct/CORUM) [PMID 14681455, 19558367, 24121232, 31320642, 33138308].